Compounds and their targets, Probes & Drugs
Organism: Homo sapiens
Each line gives the genes, then the name.

KCNH2 (biochemical pActivity 5.08); HDAC1 (biochemical pActivity 7.8; cellular pActivity 7.79) -> PD084085
KCNH2 (biochemical pActivity 5.09); CCR5 (cellular pActivity 9.52) -> PD081861
KCNH2 (biochemical pActivity 5.09); HDAC1 (biochemical pActivity 8.52) -> PD084475
KCNH2 (biochemical pActivity 5.1); EGFR (biochemical pActivity 5.96); ERBB2 (cellular pActivity 7.64) -> PD080835
KCNH2 (biochemical pActivity 5.1); SCN5A (biochemical pActivity 5.05) -> PD189317
KCNH2 (biochemical pActivity 5.1); SCN5A (biochemical pActivity 5.5); SCN9A (biochemical pActivity 7.2; cellular pActivity 7.2) -> PD190449
KCNH2 (biochemical pActivity 5.1); USP7 (biochemical pActivity 9.8; cellular pActivity 7.46) -> PD199150
KCNH2 (biochemical pActivity 5.11); ADRB2 (biochemical pActivity 4.92) -> PD242818
KCNH2 (biochemical pActivity 5.12); CCR2 (cellular pActivity 8.3) -> PD082626
KCNH2 (biochemical pActivity 5.12); HDAC1 (biochemical pActivity 9.0) -> PD082949
KCNH2 (biochemical pActivity 5.14) -> GNF179
KCNH2 (biochemical pActivity 5.15); GRM5 (antagonist, allosteric modulator, modulator; biochemical pActivity 7.44; cellular pActivity 7.8; drug target) -> BASIMGLURANT
KCNH2 (biochemical pActivity 5.15); HDAC1 (biochemical pActivity 7.89; cellular pActivity 7.88) -> PD084543
KCNH2 (biochemical pActivity 5.15); SCN10A (blocker; biochemical pActivity 7.82; cellular pActivity 7.48) -> VX-150
KCNH2 (biochemical pActivity 5.15; cellular pActivity 5.16) -> PD218322
KCNH2 (biochemical pActivity 5.16); GRM5 (biochemical pActivity 6.64; cellular pActivity 8.09) -> PD119694
KCNH2 (biochemical pActivity 5.16); HRH3 (biochemical pActivity 8.0; cellular pActivity 8.0) -> PD242045
KCNH2 (biochemical pActivity 5.17) -> PD084366
KCNH2 (biochemical pActivity 5.17) -> PqsR/LasR-IN-1
KCNH2 (biochemical pActivity 5.17); ENPP2 (biochemical pActivity 8.66) -> PD175992
KCNH2 (biochemical pActivity 5.17); FGFR4 (covalent; biochemical pActivity 9.05; cellular pActivity 9.05) -> PD168927
KCNH2 (biochemical pActivity 5.18); ATM (inhibitor; biochemical pActivity 10.11; cellular pActivity 9.1) -> AZD1390
KCNH2 (biochemical pActivity 5.18); CCR2 (cellular pActivity 8.15) -> PD082109
KCNH2 (biochemical pActivity 5.19); HRH1 (biochemical pActivity 9.07) -> CIDOXEPIN
KCNH2 (biochemical pActivity 5.19); SLC6A2 (cellular pActivity 7.34); SLC6A4 (cellular pActivity 7.77) -> PD089386
KCNH2 (biochemical pActivity 5.2); GRM5 (allosteric modulator; biochemical pActivity 7.71; cellular pActivity 7.65) -> AZD6538
KCNH2 (biochemical pActivity 5.2); SLC6A2 (cellular pActivity 7.66); SLC6A4 (cellular pActivity 7.75) -> PD089408
KCNH2 (biochemical pActivity 5.21); HCRTR1 (antagonist; biochemical pActivity 8.41; cellular pActivity 8.42; drug target); HCRTR2 (antagonist; biochemical pActivity 8.91; cellular pActivity 9.33) -> LEMBOREXANT
KCNH2 (biochemical pActivity 5.22) -> PD189756
KCNH2 (biochemical pActivity 5.22); CCR5 (cellular pActivity 9.22) -> PD085119
KCNH2 (biochemical pActivity 5.22; cellular pActivity 5.22) -> L-768673
KCNH2 (biochemical pActivity 5.22; cellular pActivity 5.22); SMN1 (cellular pActivity 8.4) -> NVS-SM2
KCNH2 (biochemical pActivity 5.24) -> PD083578
KCNH2 (biochemical pActivity 5.24); CCR5 (cellular pActivity 8.89) -> PD085359
KCNH2 (biochemical pActivity 5.24); HDAC1 (biochemical pActivity 7.89) -> PD083332
KCNH2 (biochemical pActivity 5.24); LTC4S (inhibitor; biochemical pActivity 7.36; cellular pActivity 8.12) -> GJG057
KCNH2 (biochemical pActivity 5.25); CCR5 (cellular pActivity 8.8) -> PD085001
KCNH2 (biochemical pActivity 5.26); ALDH1A1 (inhibitor; biochemical pActivity 8.15; cellular pActivity 6.65) -> NCT-505
KCNH2 (biochemical pActivity 5.27); CTSC (covalent; biochemical pActivity 7.4; cellular pActivity 7.4) -> PD138395
KCNH2 (biochemical pActivity 5.28); CCR2 (cellular pActivity 7.82); CCRL2 (cellular pActivity 7.82) -> PD084846
